# Mesenchymal Cell Liver Human

Organism: Homo sapiens
Source: Enrichr library CellMarker 2024
Set type: marker genes of a cell type
Resource: http://bio-bigdata.hrbmu.edu.cn/CellMarker/

Genes (64):
AKAP12, ALCAM, CCDC86, CCL2, CD44, CDC42EP2, COL1A1, COL1A2, COL3A1, COTL1, CTSC, DACT1, DKK3, DLK1, EDNRA, FJX1, FOSL1, FSTL3, FXYD6, GADD45B, GPM6B, GPX7, GUCY1B1, HES4, HOXB2,
HSPB6, ID3, IGFBP2, IGFBP7, ILK, ITGA1, LRRC17, MDK, MPZL1, NDN, NXT1, PDGFRA, PDGFRB, PDLIM7, PLTP, PRMT1, PTGES2, PTPRC, RAB35, RHBDD2, ROR1, RRP9, SF3A2, SNAI1, SNAI3,
SORBS3, SVIL, TCIM, TFRC, TIMP1, TMEM98, TOR3A, TWIST1, USP46, VIM, WDR1, YRDC, ZBTB1, ZEB1
